# cyclic nucleotide transport

Organism: Mus musculus
Source: Gene Ontology annotations
Aspect: biological process
Evidence codes: IEA electronic annotation; IMP mutant phenotype; ISO sequence orthology

The directed movement of a cyclic nucleotide, any nucleotide in which phosphate group is in diester linkage to two positions on the sugar residue, into, out of or within a cell.

Genes annotated directly (1):
- Abcc1 (ATP-binding cassette, sub-family C member 1): involved in, IMP PMID:36070769; IEA; ISO

Further genes annotated to more specific terms (9):
Abcc4, Abcc5, Lrrc8a, Lrrc8b, Lrrc8c, Lrrc8e, Shoc2, Slc19a1, Slc46a2

Identifier: GO:0070729
Parent terms: is a nucleotide transport
Child terms with annotated genes: cAMP transport (2); cGMP transport (1); cyclic-GMP-AMP transmembrane import across plasma membrane (7)
